GO term: establishment of mitotic spindle orientation
Species: Drosophila melanogaster
Database: Gene Ontology annotations
Description: A cell cycle process that sets the alignment of mitotic spindle relative to other cellular structures.
Identifier: GO:0000132
Synonyms: establishment of spindle orientation involved in mitotic cell cycle; mitotic spindle orientation; orienting of mitotic spindle
Parent terms: is a establishment of mitotic spindle localization; is a establishment of spindle orientation
Aspect: biological process
Evidence codes: IBA biological aspect of ancestor; IDA direct assay; IEA electronic annotation; IGI genetic interaction; IMP mutant phenotype

Genes annotated directly (18):
- ana2 (anastral spindle 2): involved in, IMP PMID:21920316
- aPKC (atypical protein kinase C): involved in, IMP PMID:22223679
- Arl2 (ADP ribosylation factor-like 2): involved in, IMP PMID:26953351
- asp (abnormal spindle): involved in, IMP PMID:24142104
- cno (canoe): involved in, IGI with Ran PMID:22024168; IGI with pins PMID:22024168; IMP PMID:22024168
- ctp (cut up): involved in, IMP PMID:21920316
- cv-c (crossveinless c): involved in, IMP PMID:18283112
- dlg1 (discs large 1): involved in, IGI with Ran PMID:22024168
- dsh (dishevelled): involved in, IDA PMID:21074723; IMP PMID:21074723; IEA
- htt (huntingtin): involved in, IMP PMID:20696378
- l(2)gl (lethal (2) giant larvae): involved in, IMP PMID:25484294
- Lis-1 (Lissencephaly-1): involved in, IEA
- msps (mini spindles): involved in, IMP PMID:26953351
- mud (mushroom body defect): involved in, IGI with dsh PMID:21074723; IMP PMID:21074723; IMP PMID:21920316; IMP PMID:26886796
- pins (partner of inscuteable): involved in, IMP PMID:12571286; IMP PMID:21074723; IDA PMID:22024168; IBA
- Ran (Ran): involved in, IGI with dlg1 PMID:22024168; IGI with cno PMID:22024168; IMP PMID:22024168
- Slik (Sterile20-like kinase): involved in, IMP PMID:18283112
- wake (wide awake): involved in, IMP PMID:25088559; IBA

Genes annotated directly: involved in, IBA (5):
- p47 (p47)
- Dred (Dctn1-related)
- nudE (nudE)
- CG42383 (uncharacterized protein)
- DCTN1-p150 (Dynactin 1, p150 subunit)
